BETA-ALANINE
Homo sapiens, Probes & Drugs

Targets (5):
- GRIN1 (glutamate ionotropic receptor NMDA type subunit 1): biochemical pActivity 4.94
- LEF: biochemical pActivity 4.9
- MRGPRD (MAS related GPR family member D): agonist; biochemical pActivity 4.8
- SLC6A11 (solute carrier family 6 member 11): blocker; cellular pActivity 4.38
- SLC6A13 (solute carrier family 6 member 13): biochemical pActivity 4.18; cellular pActivity 4.66
